Organism: Mus musculus
Source: Gene Ontology annotations
Aspect: biological process
Evidence codes: IEA electronic annotation; ISO sequence orthology

Genes annotated directly (3):
- Ace2 (angiotensin converting enzyme 2): involved in, IEA; ISO
- Agt (angiotensinogen): involved in, ISO
- Tacr1 (tachykinin receptor 1): involved in, ISO; IEA

GO term: angiotensin-mediated drinking behavior
The drinking behavior that is mediated by the action of angiotensin in the brain. Angiotensin stimulates the brain centers that control thirst.
Identifier: GO:0003051
Synonyms: angiotensin mediated drinking behavior
Parent terms: is a drinking behavior; part of brain renin-angiotensin system
